Lysine-specific demethylase 4E (KDM4E)
Therapeutic Target Database, patented-recorded target

Gene: KDM4E
Synonyms: Lysine-specific demethylase 4D-like; KDM4DL; KDM4D-like protein
Class: Paired donor oxygen oxidoreductase
EC number: EC 1.14.11.-
Function: Histone demethylase that specifically demethylates 'Lys-9' of histone H3, thereby playing a central role in histone code.

Drugs by highest clinical status
Patented: Hydroxyqunoline analog 1 (inhibitor); N-oxalyl-D-tyrosine derivative 2 (inhibitor); Hydroxyqunoline analog 2 (inhibitor); N-oxalyl-D-tyrosine derivative 7 (inhibitor); Pyridine-2,4-dicarboxylic acid analog 4 (inhibitor); Hydroxyqunoline analog 5 (inhibitor); N-oxalyl-D-tyrosine derivative 9 (inhibitor); Pyridine-2,4-dicarboxylic acid analog 2 (inhibitor); N-oxalyl-D-tyrosine derivative 5 (inhibitor); N-oxalyl-D-tyrosine derivative 4 (inhibitor); Pyridine-2,4-dicarboxylic acid analog 1 (inhibitor); Pyridine-2,4-dicarboxylic acid analog 3 (inhibitor); N-oxalyl-D-tyrosine derivative 3 (inhibitor); N-oxalyl-D-tyrosine derivative 1 (inhibitor); Hydroxyqunoline analog 3 (inhibitor); Hydroxyqunoline analog 4 (inhibitor); N-oxalyl-D-tyrosine derivative 8 (inhibitor); N-oxalyl-D-tyrosine derivative 6 (inhibitor); PMID25468267-Compound-46 (inhibitor)
